Compound: COMPOUND 17D [PMID: 23099093]
Species: Homo sapiens
Database: DGIdb

Targets (4):
- IKBKE (inhibitor of nuclear factor kappa B kinase subunit epsilon): inhibitor; GuideToPharmacology
- MAP3K7 (mitogen-activated protein kinase kinase kinase 7): inhibitor; GuideToPharmacology
- MARK3 (microtubule affinity regulating kinase 3): inhibitor; GuideToPharmacology
- TBK1 (TANK binding kinase 1): inhibitor; GuideToPharmacology
